Organism: Homo sapiens
Source: DisGeNET, curated associations
Class: Disease or Syndrome

Associated genes (7):
- BMPR2 (bone morphogenetic protein receptor type 2): score 0.70; CTD, GENOMICS_ENGLAND, UNIPROT; 12 papers
- KCNK3 (potassium two pore domain channel subfamily K member 3): score 0.40; CTD; 0 papers
- CAV1 (caveolin 1): score 0.30; CTD; 0 papers
- HDAC1 (histone deacetylase 1): score 0.30; CTD; 1 papers
- SMAD9 (SMAD family member 9): score 0.30; CTD; 0 papers
- HDAC4 (histone deacetylase 4): score 0.30; CTD; 1 papers
- HDAC5 (histone deacetylase 5): score 0.30; CTD; 1 papers

Disease: Pulmonary Hypertension, Primary, 1
UMLS: C4552070
